# GO0042417 dopamine metabolic process

Organism: Rattus norvegicus
Source: miEAA, miRWalk GO mature

microRNAs (1):
- rno-miR-132-3p
